# nitric-oxide synthase activity

Organism: Xenopus tropicalis
Source: Gene Ontology annotations
Aspect: molecular function
Evidence codes: IEA electronic annotation

Catalysis of the reaction: L-arginine + n NADPH + n H+ + m O2 = citrulline + nitric oxide + n NADP+.

Genes annotated directly (3):
- nos1 (nitric oxide synthase 1): enables, IEA
- nos2 (nitric oxide synthase 2): enables, IEA
- nos3 (nitric oxide synthase 3): enables, IEA

Identifier: GO:0004517
Synonyms: nitric oxide synthase activity
Parent terms: is a oxidoreductase activity, acting on paired donors, with incorporation or reduction of molecular oxygen, NAD(P)H as one donor, and incorporation of one atom of oxygen
